Kinase: ALK (ALK receptor tyrosine kinase)
Species: Homo sapiens
Database: KEA3, STRING library
Content: functional partners from STRING

Associated proteins (1882):
ABL1, CCN2, PECAM1, GNAQ, CLIP4, TLR6, SOX2, FGF1, RERGL, CBL, INPP5B, WDFY2, SLC12A1, KIAA0513, RIT1, NBPF1, PTPN7, H3-7, MYCN, NCOA2, CUL1, GLI3, ACVR1B, THSD7B, RASGRP2,
CCR4, SRPK2, CYGB, CIB4, INHA, TNFSF11, MYCL, KPNA4, MALT1, SLC11A1, ABCB1, RASGRP1, PLCB1, NOG, VAV3, ARL4D, NODAL, STYK1, PIGA, RHNO1, PPP5C, TNS2, CRTC1, NFKB2, FOSL1,
NRAS, PIK3R2, NCK1, EGR1, PTPN14, LAG3, NTRK2, TLR7, ESRRB, RGS8, ARL17A, TSR1, RASGEF1B, PDP2, IL9, CHRNA6, EWSR1, WASL, CD274, C8B, CELF1, DOK6, GDF3, CDH17, CCND3,
TPR, CD38, AZI2, NFIB, RGS10, KIAA0040, MCL1, RHBDL3, RHD, CCDC71, CERS1, MAGEA3, MAP3K5, MLANA, PLCH2, RGL1, PPM1N, PPM1E, MAGI3, CASK, SPP1, PDPN, RND3, TNFRSF1B, NUDT1,
HGS, MRAP, EPO, FGF2, NOTCH3, LEMD1, E2F3, CHFR, EML2, FYN, SYP, PRKAA1, MLLT3, ITPKB, GRM8, LEP, RGS4, PLCH1, UBE2D1, CEP85L, FRS2, CDKN2C, EIF2AK3, TFE3, ESR1,
HHAT, RAD51B, MSN, DOCK5, PCSK9, EFNB3, ATM, COL1A2, DOK7, ZFPM2, SLC4A4, RAP2A, NF1, ACVR2A, ACTN4, BCL11A, FIP1L1, PBRM1, SSH2, CBLC, CRLF2, SEMA6A, GOT1, RBL2, PPM1A,
SFN, CHRNA10, DRAP1, RGS5, LIN28B, ATF1, PPIG, BRSK2, ANXA5, NR3C1, TTN, RABL2A, GPN2, INPP5K, SEPHS2, POU2AF1, IRS2, PTPRT, SLIT1, H4C14, RALGPS1, WNT11, CD80, TSSK6, MECOM,
ALPG, PLCE1, CYP3A4, PPARG, ILK, CD63, SOX10, NHERF4, AKT1, HTR3C, MUTYH, PRKAR1A, YWHAQ, IRS1, SLC9A3, PLCG2, UBE2I, TRAF3, FRK, PAX8, FAM174C, E2F2, GIPC1, FOXP1, ACACB,
ZC3HC1, VPREB1, TNF, ARL5B, AMER1, LNX1, EGR2, SPECC1L, PLEK, ARL8B, ALG11, PDCD1, TRAP1, TLR3, PPFIBP1, EIF4B, CSF3, IL11, PIK3CB, SUFU, MTUS1, UBE2C, MAP3K3, FCAR, GDF2,
UBC, RPTOR, FDX1, GGT2P, CALD1, CTLA4, HPGDS, GYS1, ERLEC1, DCT, ANK2, STAT3, CD34, EFNA3, YWHAG, TMEM132D, BMPR1B, PRF1, UNG, RPS6KA1, FASLG, ABL2, H3C8, MAPK15, PDE4DIP,
PTH, EZH2, GBA1, CRLF1, TOGARAM2, MST1R, FAS, FGFR4, CHRNA4, UBE2D4, BRCA2, HSP90AA1, UBE2D2, TAS1R3, GART, PNP, GTF2A2, STAT6, SUZ12, BCL3, PARP1, SERPINA1, SMUG1, ITGAM, CLIC3,
INPPL1, CYLD, ZNF717, RGS13, KRT19, DVL1, PSEN1, GCA, HDGF, RASL11A, RSPO3, NUP214, HCRT, LMO1, RASAL1, EFNA5, EYA4, ZNF2, RAB42, DIRAS2, ARL5A, CCNB3, NBPF12, DAB1, FKBP1C,
PROS1, SHC2, EGFR, PI4KB, MAPK6, EPHA5, CHGA, TBL1XR1, A2M, PLCD4, SKP1, CHD9, CDA, NR4A1, PPP6C, CA9, CDH2, CCNA2, PTCH1, KIF1C, FOXM1, ANKRD36B, CPB2, ELAVL3, APOA1,
PEG10, CDK5R1, DAB2, MET, PTPRU, STAT1, FOXE1, DLL4, PRDX6, GGT1, MYSM1, HIPK4, EFNB2, HAGH, MS4A2, BIRC2, PLK1, SOCS5, RGS21, PI3, F2, NFE2L2, BMP2, IL2, ACVR2B,
DNMT1, HUNK, RAC2, PLCB2, ZCCHC8, UBE2L3, CHRD, INHBE, IGLL5, FKBP3, OCRL, PAX7, FKBP2, MDM2, PRKAB1, AMH, CDK12, FUT4, TBX1, CLK4, HSP90B1, GNAO1, ASPG, RHOA, PTPRN2,
MAN2B1, TRIB3, PARD6A, PDGFB, C8A, MAP3K1, UBE2T, RASL10B, UBE2N, FOLR1, MYL12B, MAPK11, PTPN6, IL16, RHOG, TNNC1, CD2, H3C2, LGALS4, PRKCQ, SSH1, KIF26B, MYH9, CYP2A6, ZIC1,
ACE, NOX5, LRRC3B, SMO, MAP3K8, RAC3, MYO6, PIDD1, ERBB2, ARAF, AFF1, BRD2, PPEF2, HDHD5, LEFTY2, HTR3A, ID1, PXN, TOP2A, PPM1B, NGF, CYP1A1, CRB2, SH2D1B, SOCS2,
PDZK1, DIRAS1, PTPN9, MRAS, MPDZ, SH2D1A, IGDCC3, TMED2, MUSK, RASGRP3, MYOD1, FOXO1, GLI1, PAX5, GOT2, DFFA, AZU1, RHOBTB2, BRCA1, G3BP2, MED12, MLF1, MYL12A, ALG1L1P, GNAS,
JAZF1, GPRC6A, CHKB, CDKN2D, ACTB, LGR5, IGF1R, ALX1, ENO2, TLX1, BMP6, ALB, ALG1L2, BICD2, GCG, IL5, CHRNB1, EPOR, SUV39H1, TESK1, LRRC7, PAK3, TTF1, FKBP6, FOXN1,
PLA2G6, ENG, RPS6KB1, CLTCL1, KIF5B, ANKHD1, PTPN21, CASKIN2, PPM1K, FBXW7, UBE2W, DUSP19, SCD5, SIN3A, PMS2, ANKRD28, PGR, PRKDC, RHOT1, ARHGEF16, TNK2, HDX, CD5, TLR9, BCAR1,
ERRFI1, DNAJB1, CLU, MAP2K1, TNFRSF8, NAGK, KEAP1, AKT3, KIF5C, MYCBP2, RBM15, KPNA3, CDK9, RASA2, B3GALNT1, RASA1, TCL1A, SNAI1, HSPB1, HHLA1, STAT5A, FZD1, WNT2, ASB5, RB1,
JAK2, EPHX2, ACTG1, CDH13, TBX2, PPEF1, PTPN18, RALGDS, SEPHS1, DACH1, DPYD, VEPH1, GPR15, KDELR2, GAB4, NIM1K, KRAS, RPL7, PIK3C2A, CHEK1, BMP8B, RASA4B, SLC25A16, KIRREL3, NGFR,
ZBTB16, CRIPTO, SLC12A2, TP53BP1, PPA1, PATJ, ARL10, CDK1, NSD2, ZEB1, FKBP15, DVL2, PNPT1, TEK, MYL6B, SIAH1, MYLK, SMARCB1, LRRC4B, LMNA, PTPRO, FHIT, MEF2C, SOS2, TSC2,
VAV2, ARF5, SLC9A6, POLE, GATA6, TGFB3, PTPRQ, RHEB, NCAM1, FCGR1A, B2M, SCGB1A1, TRAF1, HMGA2, IFITM3, KIF11, NUMB, SKIL, LYN, ARL15, FST, PHOX2B, PLXNA2, ARL4A, TPMT,
PTPN12, NR2F1, KIF2C, FGF13, NES, MPP2, HES1, UBE2K, NQO1, OGG1, ROBO4, SMURF2, DOCK4, LEPR, MAP6, DUSP5, ATRX, CDH1, SQSTM1, IL13, VEGFA, EPHA10, PAK1, CLTC, PTPRB,
TENM1, BIRC5, WNT3, CA2, GDF6, H4C9, ARF1, FHL2, RAB4A, YWHAZ, SASH3, ABCC1, IKBKG, CHRNA2, BAP1, MEN1, ERC1, PIM2, BRDT, CRK, CASP3, PPP1CB, BARHL1, PTK7, FOS,
SYNJ1, BCL2A1, RBM10, PLCL1, MPO, RGS7, TBC1D1, PTPRK, DOCK3, DKK3, BAZ2A, BPTF, TMED10, FOXI1, DUSP9, FMN1, VAX1, SMG7, BMP3, DICER1, RASD1, RSPO2, TIE1, CEACAM5, IL2RA,
POR, IL3RA, GREM1, TPD52L1, ABI2, ARL14, AFP, WEE1, PIM1, OR52R1, H3C12, CD19, EFNA2, SGK3, ASCL1, CARS2, IPCEF1, KIF13A, CD86, TPCN1, MAPK9, NID1, SMAD6, H4C2, ENO1,
MAPK3, UHMK1, ARL6, PTPRG, CHRNA5, TADA2A, BMP4, PPP3CB, PLXNA3, DNAJC27, YWHAB, ACTA2, OR5T1, PRAM1, TGFB1, REM2, MAPK10, SIK1, PTPN13, CD163, PALB2, RHOQ, FKBP4, HDAC1, RBFOX2,
RESP18, BMPR1A, C1S, COL6A5, SYNJ2BP, PDZD11, NHERF1, CDC25C, IRS4, CDC42, DSTN, UCHL1, INSR, GEM, ADD2, SS18, GRID2IP, PPTC7, CD79A, C1QBP, PASK, PP2D1, LRRN1, JUN, PPP2R5D,
GNA11, HDAC6, SPRY2, ALPP, ELAVL4, RHOH, ATP2C1, MPI, TLR1, SHANK2, PPP2R5A, RPS6, KDR, PTPRH, TMEM86B, SMYD1, DECR1, HSPBP1, SLC25A21, HGF, WNT3A, H3C10, WDR64, RNF43, NBL1,
EVI5, DDX53, PPP1R21, HSPA4, CASP8, BICC1, BIRC6, ATAD2B, MAML2, SUCLG1, NRG1, EML4, RAB4B, CD1B, SLC24A2, FKBP1A, TSSK2, SMG1, ASB11, MYH10, ALLC, PLG, PTPN11, NCK2, APP,
CHKA, HMCN2, PIK3R3, MYD88, APAF1, TRPS1, PIK3C2G, TSSK1B, PPP5D1P, TADA2B, FMNL1, SNAI2, HK1, MTUS2, ATR, RALB, GALC, ATOH1, CD1C, IL3, SSX1, PTER, RBPJ, TESK2, ALG1,
ABHD17B, PTPN4, PKLR, SEC61B, ANKRD17, TRAF4, FKBP5, BIRC3, GLI2, DUSP4, AGTPBP1, RASA4, NAPSA, HLA-A, FDFT1, SLC22A16, H4C12, AIMP1, BCL6, KIF4B, RHOJ, TRIB2, G3BP1, UBE2R2, GAS6,
PLAT, HSPA1A, WHRN, FOXO4, U2AF1L4, BATF3, SPOP, ARL4C, INS-IGF2, STRN, TNK1, PTPA, ZIC2, H4C6, IDH1, KIDINS220, PROM1, WNT1, RHOC, B3GAT1, JPT1, CD24, YWHAH, KIF2A, CHRNE,
TLR8, CCNE1, POLB, ATP4A, ITPKC, GATA5, RASL10A, PTPRE, SMARCA4, RARA, SETD2, DERL2, EGF, KIT, GPC3, RAB11A, HPX, KIF13B, TIMP1, SYNRG, DOK4, WNT5A, STK40, ROS1, APOBEC3G,
MPRIP, UBE2S, BCR, PPM1D, CHRNA9, FRS3, MMP2, BNC2, IDS, STK33, MAPK7, RAD51C, KRT20, IL31RA, GAPDH, ABCG2, TGFBR3, H3C11, PIK3CG, TOP1, UBE2U, CNKSR1, PAK2, PTPRC, RHEBL1,
SDC1, SEMA3B, DOK2, PDZD7, WWOX, LEFTY1, CDKN1A, SCN9A, RRAS2, PIK3C3, CARS1, CFL2, PDZD2, MAP3K6, ASXL1, NUP98, SLC2A1, ETV4, POPDC1, MDM4, ARL3, HMOX1, BMP8A, PPM1L, REM1,
LONRF2, AMHR2, RAD51D, DHFR, EFNA4, LIMA1, ELAVL1, PTPN1, PDZD4, ETV6, ARL13B, CCNB1, PKM, GAK, RABL2B, TSHR, SRC, H3C7, MAPK1, CSPG5, PTPN20, CD55, PPP3CC, PRKAB2, TSSK3,
SLC3A1, KMT2A, NF2, HEY1, DOK1, TRAF6, H4C5, PRL, TLR10, CLK2, HSD17B12, KLF4, UBE2O, FKBP10, DUSP12, DUSP22, TLR2, PTPRJ, REN, ALPL, IGF1, TYRO3, RHOU, FKBP1B, GDF5,
TYMS, PPP2CA, BMP7, CISH, ZACN, BCL10, BRD4, MTOR, RABGEF1, GZMB, KANK1, TWIST1, ATXN2L, INPP5D, TSSK4, PDGFRA, MAPK4, TAS1R1, GAS1, CSF1, MAPK8, NUMA1, MAP4, INHBA, VAV1,
POLR3B, GDF9, TG, TUBGCP2, PTPN2, SASH1, GATA4, CEBPA, CDKN2B, RAC1, WT1, PAEP, CD68, KITLG, SOD3, TP53, CLIC6, ATP12A, RHOV, CYRIA, JAK1, VAPA, AREG, GRM2, EPCAM,
FCGR1BP, FAT1, TENM3, LMO2, APC, UBE2L6, STK32A, BRD1, VIM, IKZF1, ADAP1, QPCT, IL6R, CCND1, CORO1C, H4C13, KPNA2, PAPLN, SIAH2, SLC12A8, GOPC, DYRK1B, KMT2D, SDHC, TAF7,
APLNR, ELAVL2, DDR1, KLC1, CARTPT, NFKB1, RAB25, MTCP1, MYC, PRLR, CSMD1, RAB14, HHEX, CD28, SOS1, RGS20, UBE2A, CR1, BNC1, HNRNPD, GOLM2, RPL10, ERCC6, GDF11, VEGFC,
SLC12A3, PPP4R3B, ZFYVE19, RNF213, SDC4, LRRTM3, TP53RK, PLAG1, RHOF, NPC1, UCN, ARL16, CNKSR2, SMAD3, RHOBTB3, BTK, PAK5, RAB39A, PLXND1, RAP1A, UAP1L1, COL1A1, ENPP3, ABI1, ID3,
DUSP7, KRT5, RBAK, ATP7A, RUNX2, PTPRS, MYOG, CD22, ABHD13, MIB1, BCOR, MAPK14, CXCR4, WNT2B, FN1, SUV39H2, RAB11B, CDC37L1, SMAD5, UBE2Z, DUSP10, ERAS, IVD, WAS, PLCB4,
DERL3, SOCS3, DUSP1, SMAD7, MAPK13, APC2, ABI3, AGO2, KMT2B, UBE2E3, PDLIM3, PTPRZ1, OSM, ESRP1, HSPB3, PARP3, SHH, PLPPR5, AURKB, CHEK2, PHLPP2, CENPE, KCNIP4, TRIB1, U2AF1,
FKBP14, NOTCH2, ETV5, BGLAP, GRM3, SERPINE1, CHRNB4, TET2, PPP1CC, RRM1, HACE1, MUC1, GAB1, UBASH3A, MECP2, NBAS, AKT2, STXBP5, STAT2, FGF10, SOCS1, IL22RA1, MC1R, RGS11, PARD3B,
GRAP, E2F4, CSF1R, NEDD4, H4C15, GAD1, SIRT7, MGP, IL10, GFAP, OS9, FGFR2, PDLIM7, CLK1, GAB2, PPL, PPP2R5C, LOX, CCDC6, MIB2, CDH5, SLIT3, EP300, CAVIN1, ARL17B,
USH1C, NME8, WWTR1, GATA3, RAPGEF1, MSTN, DYRK1A, PDPK1, FOXD3, PRDM16, CD7, FBXW11, CASP9, LMO3, CARD11, DOK5, CATSPERZ, CBLB, SOX17, PIK3R1, NPC1L1, DVL3, CLIC5, IGHV3-11, RGS1,
RYK, SMYD2, NEK2, FOLH1, PLCD3, ACVRL1, MDK, RAB2B, CXCL12, MME, MGMT, DUSP6, CDC7, NTF4, DIABLO, GDF7, KCNIP1, ETS1, CD1A, CHPF, SMAD4, PTK2, MBTPS2, JAK3, RIF1,
DLK1, DGKI, PRKAA2, CSNK2B, IL17A, GRM7, NAAA, XRCC3, MAP2K4, DNMT3A, LOC102724560, FKBP8, KDM6B, IFNG, RANBP2, GYS2, SOX9, TAMALIN, CXCR2, SMAD9, RASA3, LRGUK, ALG2, EDNRB, RHOBTB1,
EYA1, H4C3, CYP19A1, TIA1, NHERF2, IDO1, TRIM24, FLII, CD1D, KIF1A, PLCG1, RAG1, KIAA1614, ADCY8, H2AX, SNCA, NEO1, GATA2, MAPK12, LEF1, HTR3B, CLEC11A, TGFB2, LRRTM4, USP32,
CD4, LFNG, FKBP7, LRIG3, TMOD1, LLGL1, GSTM1, SMAD2, RAP1B, CDKN1B, TPM3, EVX1, ANPEP, RGS6, TAF7L, RASGRF1, GSK3B, SIL1, SKP2, MAP2K7, TTC27, PLEKHG4B, CRKL, TPM4, MARK2,
ZNF217, ZBTB20, WDTC1, ARL8A, RASGRP4, CD52, CDK6, SFTPC, SGK1, RND1, VTI1A, CHRND, WDCP, PIN1, DOK3, CDKL2, CFL1, NUTM1, DMC1, CPA3, HRAS, CHRNB2, EIF4EBP1, RET, FOXL2,
EIF4E, NOTCH1, TFRC, MAP3K15, ACVR1C, PTCRA, PDP1, ARF3, PPP2CB, PLCD1, BRD3, PTEN, PPM1G, PHF21A, PLCB3, PPP3R1, FOXO3, CNKSR3, BCL2L11, TACC1, SRF, ALDH1A1, FKBP11, LTK, PTPN5,
PDGFA, FGF9, GINS2, HTR3E, INPP5J, PAK4, AURKA, PAG1, CTCF, XRCC1, EPHB2, PTPRN, CD44, HSD3B7, PIK3CD, HSPB2, TLR4, GDF15, KLK3, KRT7, NUMBL, CRP, LRRK2, GPT, CR2,
TNS1, SLC45A3, PRDM1, ERBB3, H4C1, JUNB, SSX2, BMP10, NTF3, IL17RC, RSPO1, PARD6B, CFH, TRIM23, MAP2K2, LRRTM1, IGHV3-15, PEDS1, ALKAL1, OR2Z1, CNTN6, RGS12, CTAG1B, TTK, RGS2,
PIK3CA, ZFYVE1, H4C8, MMP9, CDK13, DCTN1, BMPR2, TMPRSS2, ESPN, TTR, PRSS38, CAT, RASD2, RGS14, HP, IL6, NAV3, KIF1B, RNASET2, PDGFRB, PTPN3, TAB1, NKX2-1, GUK1, ARL9,
TRIM33, BRSK1, PDCD1LG2, NTRK1, LRP1B, SAMSN1, NECTIN4, POLI, HSPG2, CALN1, E2F1, NTRK3, EFR3B, RASL11B, INPP5E, STAT4, FGFR1, ARF4, HELZ2, PIM3, ETV1, SP2, EPHA1, PPM1F, ATIC,
H3-3B, FGFR3, CD40, PTN, CPLANE2, PLCL2, CHRNB3, PRKG1, PPP1CA, AGRN, PAX3, RRAS, TFG, TGFBR1, RALA, FRMPD2, ERCC1, RGS9, CDC34, MYL11, CTAG1A, RALGPS2, SYNJ2, ALKAL2, MKI67,
ETS2, RGS18, LRIT1, CLCN2, CXCL8, POU5F1, ADAP2, KDM6A, GRM5, FOXR1, INHBC, SHC4, RAP2C, JUND, FOXP3, NUCLEOLIN, SDHB, FLT3, NFYB, KRIT1, CD207, YAP1, TGFBR2, SMYD3, SPN,
RTCB, RGS3, EFNA1, PTPRF, PDC, NPM1, ILKAP, FOXH1, SP7, RGS19, NR2F2, ALPI, IKZF3, BMP15, ARID1B, CIB1, PTPRA, RAP2B, NME1, ITK, TERT, FZD3, GGTLC3, TH, GDF10,
ANKS6, RREB1, ARL1, IL22, XIAP, SMAD1, CDKN3, RAB2A, CLIC2, RRBP1, DLG4, CUX1, SAMD5, BCL2L1, ATXN2, STK31, NOTCH4, NSD3, CYTIP, NEDD9, GRB2, PDCL, MRPL49, FBLN5, PTPRD,
PPP4C, SHC3, UBE2J1, H4C4, EIF4G1, PLAGL2, IRF4, TP63, YES1, SMURF1, MYL3, MLH1, GRAP2, UBE2B, INHBB, CHRNA1, PLXNB3, CDK4, NHLH1, FRAT1, PARD6G, NFIC, GRM4, CD74, CDC37,
PEG3, DDR2, CHRNA3, KRT18, UGT1A8, CHRNG, RERG, AXIN1, ELL, CALB2, MRPL16, SDC3, EYS, PTPN23, CYCS, ZNF622, PTPN22, TAS1R2, BUB1B-PAK6, RGS17, ITSN1, RAB39B, TRRAP, SLC11A2, PARD3,
TLR5, CASR, CDK19, HAVCR2, PTPRM, TIAM1, AXL, RAD51, AR, CAV1, PLXNA4, SLIT2, FRAT2, UAP1, PRKN, ANO1, ADM5, SFTPA2, RGS16, YWHAE, INS, GRAPL, ARF6, UBE2E2, CDK8,
TUBA1A, ZNRF3, HNF4A, ITSN2, CTSA, VPS35, XPO1, TACC3, HSP90AB1, CDK2, EML1, NFYA, SSH3, MSH2, RHOD, PLCZ1, STAT5B, ADGRB3, VAPB, SHF, SHANK1, BMI1, FMN2, NANOG, ARID1A,
GDF1, POLR2G, SIRT6, GRM6, RRAD, STK11, TMEM106B, NMRK1, DCXR, PRCC, RHOB, ACVR1, GRIP2, LMO4, ETNK2, GRIP1, MGAM, TUBB4B, UBE2G1, DYRK2, GRM1, RHOT2, IL2RG, KIF5A, INSRR,
EFNB1, CD177, BARD1, CCND2, IGHV4-38-2, PRDM10, RAF1, DDX1, RPS6KA2, CUL3, PTGS2, TOP3A, RICTOR, H4C16, AOX1, SLC34A2, LRIT3, GAMT, CLIC1, CLIP1, IGF2, CDC25A, TNFAIP3, CREBBP, AUTS2,
VCL, REL, EML6, RASGRF2, BDNF, GHDC, DNAJC10, CTNNB1, FUS, CSMD3, AXIN2, ZEB2, LLGL2, KIF16B, TYK2, CNTFR, POTEF, GRB7, ZIC4, EZR, IDH2, PTS, RPL10L, PTPRR, UBE2D3,
FLT1, RAB12, BRAF, IFNB1, MYL4, IGHV3-43D, MAP3K4, RASSF1, TCL1B, ELK4, H4C11, MELK, KMT2C, ERBB4, HAND2, ADGRL3, STXBP5L, PPP2R5B, RND2, NSD1, SOCS6, HYLS1, SHC1, RIT2, CALU,
MAG, PKMYT1, FKBP9, H3C1, CD276, SLC2A9, BMP5, MSH6, CDKN2A, FGF19, PCSK6, FLT4, DNTT, VIT, SLC35B2, MRPL55, UBE2E1, CLIC4, MUC5AC, CXCL13, A1BG-AS1, BAZ2B, EIF1AX, KAT2B, HTR3D,
KDM5A, RPS6KA3, MITF, FBXO45, CD1E, NCOA4, TBKBP1, ARL11, PPP3CA, NPC2, FGF3, PIK3C2B, CDX2, DOCK1, UGT1A1, RACK1, PPP2R5E, UGP2, MAP2K5, ARL5C, MBNL1, EGFLAM, DLG5, DOCK2, DERL1,
DIS3L2, LONP2, ALKBH1, NOX4, CSF2, IL4, NDUFAF3, JAG1, RPS6KA6, SEC31A, NPM2, PTK2B, PAX6, FGF4, PPP1R12A, DIRAS3, TRAF7, TBX3, SLC25A29, PLXNC1, RASL12, ETNK1, GATA1, IRF6, H3-3A,
CEBPB, LNX2, HIF1A, VPS16, BARHL2, SPNS2, PLPPR2
